Organism: Candida albicans SC5314
Source: Gene Ontology annotations
Aspect: molecular function
Evidence codes: IBA biological aspect of ancestor

Genes annotated directly (1):
- TOK1 (Tok1p): enables, IBA

GO term: potassium ion leak channel activity
Enables the transport of a potassium ion across a membrane via a narrow pore channel that is open even in an unstimulated or 'resting' state.
Identifier: GO:0022841
Parent terms: is a potassium channel activity; is a leak channel activity
